Relations of Homo sapiens BMPER in curated interaction databases, through Pathway Commons

BMPER interacts with BMP2 (HPRD) [PMID 12897139]; BMP4 (HPRD) [PMID 12897139]; BMP6 (HPRD) [PMID 12897139]; NOTCH2 (BioGRID) [PMID 33961781]; TGOLN2 (BioGRID) [PMID 35696571].